Compounds and their targets, DGIdb
Organism: Homo sapiens

Piperazine derivative 3: HTR2A (TTD)
Piperazine derivative 4: HTR2A (TTD)
Pyrazole derivative 68: HTR2A (TTD)
Pyrazole derivative 74: HTR2A (TTD)
Pyrazole derivative 75: HTR2A (TTD)
ABILIFY MAINTENA: HTR2A (TTD)
3-phenyl pyrazole derivative 1: HTR2A (TTD)
Diarylamine and arylheteroarylamine pyrazole derivative 2: HTR2A (TTD)
PMID26609882-Compound-35: HTR2A (TTD)
Pyrazole derivative 67: HTR2A (TTD)
Pyrazole derivative 72: HTR2A (TTD)
DSP-1200: HTR2A (TTD); ADRA2A (TTD); DRD2 (TTD)
L-piperazino-3-phenyl-indane derivative 1: HTR2A (TTD); DRD2 (TTD)
ABAPERIDONE: HTR2A (TTD); DRD2 (TTD)
SKL-10406: HTR2A (TTD); DRD2 (TTD)
Org-23366: HTR2A (TTD); DRD2 (TTD); CHRM5 (TTD)
Pyrimidine derivative 23: HTR2A (TTD); HTR2B (TTD); HTR2C (TTD)
Pyrimidine derivative 24: HTR2A (TTD); HTR2B (TTD); HTR2C (TTD)
Pyrimidine derivative 27: HTR2A (TTD); HTR2B (TTD); HTR2C (TTD)
Pyrimidine derivative 25: HTR2A (TTD); HTR2B (TTD); HTR2C (TTD)
Pyrimidine derivative 26: HTR2A (TTD); HTR2B (TTD); HTR2C (TTD)
Pyrimidine derivative 28: HTR2A (TTD); HTR2B (TTD); HTR2C (TTD)
Pyrimidine derivative 29: HTR2A (TTD); HTR2B (TTD); HTR2C (TTD)
EPLIVANSERIN FUMARATE: HTR2A (TTD); HTR2C (TTD)
Aryl piperazine derivative 9: HTR2A (TTD); HTR2C (TTD)
Low dose ITI-007: HTR2A (TTD); SLC6A4 (TTD)
BVT.28949: HTR2A (TTD, TdgClinicalTrial)
YKP-1358: HTR2A (TTD, TdgClinicalTrial); DRD2 (TTD, TdgClinicalTrial)
NEMIFITIDE: HTR2A (TdgClinicalTrial)
APD791: HTR2A (TdgClinicalTrial)
ESMIRTAZAPINE: HTR2A (TdgClinicalTrial); ADRA2A (TdgClinicalTrial); HTR3A (TdgClinicalTrial)
PSILOCYBINE: HTR2A (agonist; ChEMBL)
N-1-ISOPROPYL-5-MEOT: HTR2A (agonist; GuideToPharmacology)
PSILOCIN: HTR2A (agonist; GuideToPharmacology)
N-1-ISOPROPYLTRYPTAMINE: HTR2A (agonist; GuideToPharmacology)
BROLAMFETAMINE: HTR2A (agonist; GuideToPharmacology); HTR2B (agonist; GuideToPharmacology); HTR2C (agonist; GuideToPharmacology)
AL-37350A: HTR2A (agonist; GuideToPharmacology); HTR2B (agonist; GuideToPharmacology); HTR2C (agonist; GuideToPharmacology)
ORG-37684: HTR2A (agonist; GuideToPharmacology); HTR2C (agonist; GuideToPharmacology); HTR2B (agonist; GuideToPharmacology)
ORG 12962: HTR2A (agonist; GuideToPharmacology); HTR2C (agonist; GuideToPharmacology); HTR2B (agonist; GuideToPharmacology)
PIMAVANSERIN: HTR2A (inhibitor, inverse agonist; ChEMBL, GuideToPharmacology, TTD, TdgClinicalTrial)
